lung development
Homo sapiens, Gene Ontology annotations

The process whose specific outcome is the progression of the lung over time, from its formation to the mature structure. In all air-breathing vertebrates the lungs are developed from the ventral wall of the oesophagus as a pouch which divides into two sacs. In amphibians and many reptiles the lungs retain very nearly this primitive sac-like character, but in the higher forms the connection with the esophagus becomes elongated into the windpipe and the inner walls of the sacs become more and more divided, until, in the mammals, the air spaces become minutely divided into tubes ending in small air cells, in the walls of which the blood circulates in a fine network of capillaries. In mammals the lungs are more or less divided into lobes, and each lung occupies a separate cavity in the thorax.

Identifier: GO:0030324
Parent terms: is a animal organ development; part of respiratory tube development; part of respiratory system development
Child terms with annotated genes: lung alveolus development (17); lung morphogenesis (11); lung vasculature development (8); lung epithelium development (13); bronchiole development (1); lung growth (3); lung lobe development (1); lung cell differentiation (5); lung-associated mesenchyme development (2); mesenchymal cell differentiation involved in lung development (1); mesenchymal cell proliferation involved in lung development (2)
Aspect: biological process
Evidence codes: IBA biological aspect of ancestor; IEA electronic annotation; IEP expression pattern; IMP mutant phenotype; ISS sequence or structural similarity

Genes annotated directly (13):
- CHI3L1 (chitinase 3 like 1): involved in, IMP PMID:18403759
- ZIC3 (Zic family zinc finger 3): involved in, IMP PMID:9354794
- FGF7 (fibroblast growth factor 7): involved in, IBA
- FOXF1 (forkhead box F1): involved in, IMP PMID:19500772
- CCDC40 (coiled-coil domain 40 molecular ruler complex subunit): involved in, IMP PMID:22693285
- DNAAF1 (dynein axonemal assembly factor 1): involved in, IMP PMID:19944405
- STRA6 (signaling receptor and transporter of retinol STRA6): involved in, IMP PMID:17273977
- PROX1 (prospero homeobox 1): involved in, IEP PMID:8812486
- NPHP3 (nephrocystin 3): involved in, IMP PMID:20007846
- NKX2-1 (NK2 homeobox 1): involved in, IEP PMID:15494458; IEP PMID:16960125
- EPAS1 (endothelial PAS domain protein 1): involved in, IBA
- CCDC39 (coiled-coil domain 39 molecular ruler complex subunit): involved in, IMP PMID:22693285
- ITGA3 (integrin subunit alpha 3): involved in, IMP PMID:24621570

Genes annotated directly: involved in, IEA (12):
- PHEX (phosphate regulating endopeptidase X-linked)
- YWHAZ (tyrosine 3-monooxygenase/tryptophan 5-monooxygenase activation protein zeta)
- BLOC1S6 (biogenesis of lysosomal organelles complex 1 subunit 6)
- FBN1 (fibrillin 1)
- COL3A1 (collagen type III alpha 1 chain)
- HMGCS2 (3-hydroxy-3-methylglutaryl-CoA synthase 2)
- SREBF1 (sterol regulatory element binding transcription factor 1)
- MME (membrane metalloendopeptidase)
- CLCN2 (chloride voltage-gated channel 2)
- CRISPLD2 (cysteine rich secretory protein LCCL domain containing 2)
- SLC23A1 (solute carrier family 23 member 1)
- BMPR2 (bone morphogenetic protein receptor type 2)

Genes annotated directly: involved in, ISS; IEA (4):
- ABCA3 (ATP binding cassette subfamily A member 3)
- BAG6 (BAG cochaperone 6)
- LOXL3 (lysyl oxidase like 3)
- RBP4 (retinol binding protein 4)

Genes annotated directly: involved in, ISS (7):
CEBPA, SHH, WNT7B, FGFR2, PDPN, VEGFA, GLI2

Further genes annotated to more specific terms (28):
- ASCL1 (achaete-scute family bHLH transcription factor 1)
- ATP7A (ATPase copper transporting alpha)
- BMP2 (bone morphogenetic protein 2)
- BMP4 (bone morphogenetic protein 4)
- CELSR1 (cadherin EGF LAG seven-pass G-type receptor 1)
- CLDN18 (claudin 18)
- CTSH (cathepsin H)
- CTSZ (cathepsin Z)
- ERRFI1 (ERBB receptor feedback inhibitor 1)
- FGF10 (fibroblast growth factor 10)
- FOXJ1 (forkhead box J1)
- GRHL2 (grainyhead like transcription factor 2)
- IGFBP5 (insulin like growth factor binding protein 5)
- LTA4H (leukotriene A4 hydrolase)
- MIR17HG (miR-17-92a-1 cluster host gene)
- NFIB (nuclear factor I B)
- PDGFA (platelet derived growth factor subunit A)
- PHF14 (PHD finger protein 14)
- PKD1 (polycystin 1, transient receptor potential channel interacting)
- PKDCC (protein kinase domain containing, cytoplasmic)
- RCN3 (reticulocalbin 3)
- SFTPD (surfactant protein D)
- SOX11 (SRY-box transcription factor 11)
- TBX2 (T-box transcription factor 2)
- TCF21 (transcription factor 21)
- TGFB3 (transforming growth factor beta 3)
- WFDC2 (WAP four-disulfide core domain 2)
- WNT11 (Wnt family member 11)
